Organism: Homo sapiens
Source: Harmonizome dataset GO Biological Process Annotations 2025
Set type: biological process
Association: gene-biological process associations from curated gene annotations
Measurement: association by literature curation

Genes (17):
CTNS, FOLR2, FOLR3, MGST1, NHERF1, PDPN, SLC16A12, SLC16A9, SLC19A1, SLC1A4, SLC46A1, SLC5A6, SLC6A13, SLC6A20, SLC6A8, SLC7A11, SLC7A9

Gene set: modified amino acid transport
The directed movement of modified amino acids into, out of or within a cell, or between cells, by means of some agent such as a transporter or pore. (Gene Ontology, GO_0072337)
Link: http://amigo.geneontology.org/amigo/term/GO:0072337
